Elevated expression in Neutrophils (cell type (protein)) (part 1 of 2)
Homo sapiens, Human Protein Atlas

Genes (757):
- ABHD17B: (cell type enhanced, 1562454.3 Intensity)
- ABHD3: (group enriched, 145651.0 Intensity)
- ABHD5: (cell type enhanced, 2027351.3 Intensity)
- ABRAXAS1: (cell type enriched, 48396666.8 Intensity)
- ACAP1 (ArfGAP with coiled-coil, ankyrin repeat and PH domains 1): (group enriched, 15419653.0 Intensity)
- ADA2: (cell type enhanced, 11277682.0 Intensity)
- ADAM17 (ADAM metallopeptidase domain 17): (cell type enhanced, 3605391.2 Intensity)
- ADAM8: (cell type enriched, 3907480.8 Intensity)
- ADGRE1: (cell type enriched, 423474.3 Intensity)
- ADGRE3 (adhesion G protein-coupled receptor E3): (cell type enriched, 1008807.1 Intensity)
- ADGRE5: (group enriched, 10101138.6 Intensity)
- ADGRG3: (cell type enriched, 3504069.9 Intensity)
- AFF1 (ALF transcription elongation factor 1): (cell type enhanced, 8042644.7 Intensity)
- AGPS: (cell type enhanced, 35501017.1 Intensity)
- AGTRAP: (cell type enhanced, 11586948.3 Intensity)
- AHSP: (cell type enriched, 119483383.1 Intensity)
- ALDH3B1: (group enriched, 87607095.9 Intensity)
- ALDH3B2: (cell type enriched, 41680.6 Intensity)
- ALG10: (group enriched, 3439275.5 Intensity)
- ALOX15: (group enriched, 5436556.6 Intensity)
- ALOX5: (cell type enriched, 225701839.7 Intensity)
- ALOX5AP: (cell type enriched, 562462708.9 Intensity)
- AMPD3: (cell type enhanced, 17252370.0 Intensity)
- ANKRD22 (ankyrin repeat domain 22): (group enriched, 5280560.6 Intensity)
- ANKRD44: (group enriched, 16620382.7 Intensity)
- ANO10: (group enriched, 16994942.3 Intensity)
- ANP32E: (cell type enhanced, 38001181.9 Intensity)
- ANTXR2: (cell type enhanced, 3405277.5 Intensity)
- ANXA1: (cell type enriched, 2186165616.1 Intensity)
- ANXA3: (cell type enriched, 1463854758.3 Intensity)
- AOAH: (group enriched, 1649005.3 Intensity)
- AP4E1 (adaptor related protein complex 4 subunit epsilon 1): (cell type enhanced, 423640.2 Intensity)
- AP5B1: (cell type enhanced, 2121672.1 Intensity)
- APAF1: (cell type enriched, 31243262.1 Intensity)
- APBB1IP: (group enriched, 5855351.0 Intensity)
- APH1A: (cell type enhanced, 147845.8 Intensity)
- APMAP: (cell type enhanced, 534362000.8 Intensity)
- APOBEC3B: (group enriched, 24365.7 Intensity)
- ARAP1: (group enriched, 29104138.0 Intensity)
- ARAP3: (cell type enhanced, 4253144.1 Intensity)
- AREL1: (cell type enhanced, 436771.2 Intensity)
- ARHGAP15: (group enriched, 7706320.4 Intensity)
- ARHGAP45: (group enriched, 12735656.0 Intensity)
- ARHGAP9: (group enriched, 34647402.1 Intensity)
- ARID2: (cell type enhanced, 5569844.0 Intensity)
- ARID3A: (cell type enhanced, 7966932.3 Intensity)
- ARID3B: (group enriched, 820548.8 Intensity)
- ARID4A: (cell type enhanced, 769755.0 Intensity)
- ARID4B: (cell type enhanced, 1236178.3 Intensity)
- ARL6IP6: (cell type enhanced, 1044158.1 Intensity)
- ARPC1B: (cell type enhanced, 123721626.6 Intensity)
- ARRB2: (cell type enhanced, 10298127.6 Intensity)
- ASB7: (cell type enhanced, 6329.7 Intensity)
- ASF1B: (cell type enriched, 1915942.5 Intensity)
- ASXL2: (cell type enriched, 656645.3 Intensity)
- ATAD2: (group enriched, 959153.4 Intensity)
- ATAD2B: (cell type enhanced, 2423734.5 Intensity)
- ATF7: (group enriched, 487514.0 Intensity)
- ATG16L1: (cell type enriched, 23583915.4 Intensity)
- ATG9A: (cell type enhanced, 3069581.9 Intensity)
- ATP11A: (cell type enhanced, 4688995.8 Intensity)
- ATP11B: (cell type enhanced, 2381654.2 Intensity)
- ATP2A3: (cell type enhanced, 110855791.6 Intensity)
- ATP6V0A2: (cell type enhanced, 5510957.9 Intensity)
- ATP8A1: (cell type enhanced, 75186379.5 Intensity)
- ATP8B4: (cell type enriched, 2896479.8 Intensity)
- AZU1: (cell type enriched, 815182915.8 Intensity)
- B3GNT8: (group enriched, 3051599.8 Intensity)
- B4GALT1 (beta-1,4-galactosyltransferase 1): (cell type enhanced, 4569275.0 Intensity)
- B4GALT5: (cell type enriched, 3018389.0 Intensity)
- BABAM1: (cell type enhanced, 10069500.3 Intensity)
- BACH1: (cell type enhanced, 915425.7 Intensity)
- BAZ1A: (group enriched, 19307182.0 Intensity)
- BAZ2B (bromodomain adjacent to zinc finger domain 2B): (cell type enhanced, 1115291.8 Intensity)
- BCL2L15: (group enriched, 756477.8 Intensity)
- BCL6 (BCL6 transcription repressor): (cell type enriched, 287505.6 Intensity)
- BCL7C: (cell type enhanced, 939922.7 Intensity)
- BCORL1: (cell type enhanced, 1529172.8 Intensity)
- BHMT2: (group enriched, 49165149.0 Intensity)
- BID (BH3 interacting domain death agonist): (cell type enhanced, 3632308.6 Intensity)
- BIN2: (group enriched, 5702078.7 Intensity)
- BIN3: (cell type enhanced, 1832340.0 Intensity)
- BMX (BMX non-receptor tyrosine kinase): (cell type enriched, 3194223.3 Intensity)
- BPI: (cell type enriched, 593739030.8 Intensity)
- BRD3: (cell type enhanced, 3772575.8 Intensity)
- BRD7: (cell type enhanced, 1549055.5 Intensity)
- BRI3 (brain protein I3): (group enriched, 361209.2 Intensity)
- BRI3BP: (cell type enhanced, 27387375.0 Intensity)
- BRPF1: (cell type enhanced, 293538.5 Intensity)
- BST1: (cell type enriched, 66930380.2 Intensity)
- C11orf91: (cell type enriched, 409821.9 Intensity)
- C16orf54: (group enriched, 636902.3 Intensity)
- C16orf78: (cell type enriched, 3202941.7 Intensity)
- C19orf38: (cell type enriched, 975179.0 Intensity)
- C1orf162: (cell type enriched, 140508.2 Intensity)
- C3AR1: (cell type enriched, 721943.8 Intensity)
- C3orf38: (cell type enhanced, 101933.8 Intensity)
- C5AR1: (cell type enriched, 1336864.6 Intensity)
- C6orf120: (group enriched, 1722303.9 Intensity)
- CAMP: (cell type enriched, 1004787044.5 Intensity)
- CARD6: (cell type enriched, 929844.3 Intensity)
- CARD8: (group enriched, 954234.0 Intensity)
- CASP10: (cell type enhanced, 2514554.2 Intensity)
- CASQ1: (group enriched, 448473127.9 Intensity)
- CBLB: (cell type enhanced, 1178941.4 Intensity)
- CCDC174: (cell type enhanced, 868504.1 Intensity)
- CCDC183: (group enriched, 1237145.9 Intensity)
- CCDC71L: (group enriched, 388993.5 Intensity)
- CCDC88B: (cell type enriched, 70211185.7 Intensity)
- CCDC97: (cell type enhanced, 361078.7 Intensity)
- CCL5: (cell type enriched, 225844.9 Intensity)
- CCNDBP1: (cell type enriched, 200200.3 Intensity)
- CCNYL1: (group enriched, 7583904.1 Intensity)
- CCPG1: (cell type enhanced, 3351614.9 Intensity)
- CD101: (cell type enriched, 1458118.9 Intensity)
- CD180: (group enriched, 573807.0 Intensity)
- CD200R1: (cell type enriched, 2600034.5 Intensity)
- CD33: (group enriched, 2631666.0 Intensity)
- CD48: (cell type enhanced, 1196082.7 Intensity)
- CD53 (CD53 molecule): (cell type enriched, 1447810.6 Intensity)
- CD58: (cell type enhanced, 1008157.5 Intensity)
- CD93: (group enriched, 2156970.2 Intensity)
- CDC45: (group enriched, 186887.3 Intensity)
- CDC73: (cell type enhanced, 15296829.4 Intensity)
- CDK1: (cell type enhanced, 6404364.6 Intensity)
- CDK19: (cell type enhanced, 78356.8 Intensity)
- CDKN2D (cyclin dependent kinase inhibitor 2D): (group enriched, 890060.0 Intensity)
- CEACAM1: (cell type enriched, 196925923.2 Intensity)
- CEACAM3: (cell type enriched, 372995.5 Intensity)
- CEACAM6: (cell type enriched, 145374518.8 Intensity)
- CEACAM8: (cell type enriched, 29647442.4 Intensity)
- CEBPB: (cell type enhanced, 6001367.0 Intensity)
- CEBPD (CCAAT enhancer binding protein delta): (group enriched, 660205.9 Intensity)
- CEMIP2: (cell type enhanced, 8364118.9 Intensity)
- CENPB: (cell type enhanced, 3713114.2 Intensity)
- CENPI: (group enriched, 196158.6 Intensity)
- CENPL: (cell type enriched, 2503614.3 Intensity)
- CENPN: (group enriched, 319216.4 Intensity)
- CENPP: (group enriched, 210456.1 Intensity)
- CENPS: (cell type enhanced, 753488.0 Intensity)
- CENPU: (cell type enriched, 667632.2 Intensity)
- CEP131: (cell type enhanced, 13039938.9 Intensity)
- CEP164: (group enriched, 6856485.5 Intensity)
- CERK (ceramide kinase): (cell type enhanced, 74019.2 Intensity)
- CFLAR: (cell type enhanced, 657205.1 Intensity)
- CGAS: (group enriched, 753094.8 Intensity)
- CGRRF1: (cell type enriched, 584004.7 Intensity)
- CHD1: (cell type enhanced, 596382.2 Intensity)
- CHD7: (cell type enhanced, 265659.3 Intensity)
- CHI3L1: (cell type enriched, 197827805.5 Intensity)
- CHIT1: (cell type enriched, 145855597.2 Intensity)
- CHRAC1: (cell type enhanced, 818469.6 Intensity)
- CHSY1: (cell type enhanced, 364822.7 Intensity)
- CHTF8: (group enriched, 49932.9 Intensity)
- CHURC1: (cell type enriched, 5155247.6 Intensity)
- CIB1: (group enriched, 1141557.7 Intensity)
- CLC (Charcot-Leyden crystal galectin): (cell type enriched, 12402100.7 Intensity)
- CLEC12A: (cell type enriched, 1414179.6 Intensity)
- CLEC16A: (group enriched, 2227365.1 Intensity)
- CLEC4D: (cell type enriched, 1989481.5 Intensity)
- CLEC5A: (cell type enriched, 3082798.7 Intensity)
- CNOT3: (cell type enhanced, 5460708.7 Intensity)
- CNTRL: (group enriched, 4430712.6 Intensity)
- CORO2B: (group enriched, 15838404.5 Intensity)
- CORO7: (group enriched, 92782358.9 Intensity)
- CPNE2: (cell type enhanced, 15486841.5 Intensity)
- CPNE3 (copine 3): (cell type enhanced, 210736739.9 Intensity)
- CRACR2A: (group enriched, 3491047.4 Intensity)
- CREB1: (cell type enhanced, 9563996.5 Intensity)
- CREBBP: (cell type enhanced, 1528370.4 Intensity)
- CREG1 (cellular repressor of E1A stimulated genes 1): (cell type enhanced, 4583251.2 Intensity)
- CRISP3: (group enriched, 2113571.7 Intensity)
- CRLF3: (group enriched, 15619487.3 Intensity)
- CSF2RA: (group enriched, 2989944.4 Intensity)
- CSGALNACT1: (cell type enhanced, 10349209.3 Intensity)
- CSGALNACT2: (cell type enriched, 4292149.1 Intensity)
- CST7: (group enriched, 523260.5 Intensity)
- CTBS (chitobiase): (cell type enhanced, 4268658.3 Intensity)
- CTCF: (cell type enhanced, 3512094.8 Intensity)
- CTDNEP1: (cell type enhanced, 1825026.9 Intensity)
- CTSG: (cell type enriched, 1698873464.4 Intensity)
- CTSS: (cell type enhanced, 16597702.4 Intensity)
- CTSZ: (cell type enhanced, 55487345.4 Intensity)
- CWF19L2: (cell type enhanced, 1053299.0 Intensity)
- CYB561D2: (cell type enhanced, 550774.5 Intensity)
- CYBA: (cell type enriched, 126497745.5 Intensity)
- CYBB: (group enriched, 121431145.1 Intensity)
- CYBC1: (cell type enhanced, 10935856.2 Intensity)
- CYP4F3: (group enriched, 72299888.8 Intensity)
- CYRIA: (group enriched, 17708261.1 Intensity)
- CYSTM1: (cell type enhanced, 20151033.1 Intensity)
- DACH1: (group enriched, 363390.8 Intensity)
- DAGLB: (group enriched, 12716785.6 Intensity)
- DBF4: (cell type enriched, 57540.7 Intensity)
- DCK: (group enriched, 10246782.3 Intensity)
- DDOST: (group enriched, 248370074.4 Intensity)
- DEAF1: (cell type enhanced, 105228.4 Intensity)
- DEGS1: (group enriched, 640373.0 Intensity)
- DENND1C: (group enriched, 2501595.3 Intensity)
- DENND3: (cell type enhanced, 9440318.1 Intensity)
- DENND4A: (cell type enhanced, 5601924.6 Intensity)
- DGAT1: (cell type enhanced, 1305326.1 Intensity)
- DGCR2: (cell type enhanced, 182315.4 Intensity)
- DGKZ: (cell type enriched, 159916178.0 Intensity)
- DNAJB14: (cell type enhanced, 1377114.5 Intensity)
- DNAJC13: (cell type enhanced, 195478322.0 Intensity)
- DNMT3A: (cell type enhanced, 607909.5 Intensity)
- DNTTIP1: (group enriched, 1855753.3 Intensity)
- DOCK11: (group enriched, 11582131.4 Intensity)
- DOCK2: (group enriched, 65930968.1 Intensity)
- DOCK8: (group enriched, 43697387.4 Intensity)
- DOK1: (cell type enhanced, 767774.5 Intensity)
- DOK3: (group enriched, 11255666.8 Intensity)
- DOP1B: (group enriched, 18164857.9 Intensity)
- DPEP2: (cell type enriched, 159689.2 Intensity)
- DSCAML1: (cell type enriched, 376010.8 Intensity)
- DSCC1: (group enriched, 465258.1 Intensity)
- DSTYK: (cell type enhanced, 6882958.9 Intensity)
- DYSF: (cell type enhanced, 189970101.6 Intensity)
- E2F3: (cell type enriched, 2895354.3 Intensity)
- EDEM1: (group enriched, 187864.3 Intensity)
- EDEM3: (group enriched, 3575926.8 Intensity)
- EED: (cell type enhanced, 22957288.7 Intensity)
- EFCAB5: (group enriched, 793447.0 Intensity)
- EI24: (cell type enhanced, 7309788.3 Intensity)
- ELANE: (cell type enriched, 380840005.1 Intensity)
- ELL: (cell type enhanced, 1862258.9 Intensity)
- EMB: (group enriched, 678596.0 Intensity)
- EMSY: (cell type enhanced, 954636.3 Intensity)
- EP300 (EP300 lysine acetyltransferase): (cell type enhanced, 2988728.1 Intensity)
- EPB41L4A: (cell type enhanced, 4667750.7 Intensity)
- EPX: (cell type enriched, 229161450.3 Intensity)
- ERCC6L: (group enriched, 343918.1 Intensity)
- ERG: (group enriched, 10646658.4 Intensity)
- ERICH1: (group enriched, 472544.3 Intensity)
- ERLIN1: (cell type enhanced, 25599907.8 Intensity)
- ERO1A: (cell type enhanced, 101224250.2 Intensity)
- ESRRA (estrogen related receptor alpha): (cell type enriched, 11084213.3 Intensity)
- ESS2: (cell type enhanced, 4766036.1 Intensity)
- EZH2: (group enriched, 633353.1 Intensity)
- EZHIP: (group enriched, 2398384.1 Intensity)
- FABP4 (fatty acid binding protein 4): (cell type enhanced, 99785391.6 Intensity)
- FANCD2: (group enriched, 4619790.6 Intensity)
- FBXL19: (group enriched, 1407953.6 Intensity)
- FBXL6: (cell type enriched, 139177.3 Intensity)
- FBXO38: (cell type enhanced, 1169852.2 Intensity)
- FCAR: (cell type enriched, 119639706.9 Intensity)
- FCER1G: (group enriched, 7317261.7 Intensity)
- FCGR1A: (group enriched, 1058165.0 Intensity)
- FCGR3A: (group enriched, 1898642.9 Intensity)
- FCGR3B: (cell type enriched, 2604489.6 Intensity)
- FCN1: (cell type enriched, 151338028.2 Intensity)
- FERMT3: (group enriched, 222627744.8 Intensity)
- FES (FES proto-oncogene, tyrosine kinase): (group enriched, 44996736.1 Intensity)
- FFAR2: (cell type enriched, 584774.6 Intensity)
- FGD3: (cell type enhanced, 15123572.1 Intensity)
- FGF11: (group enriched, 57501.3 Intensity)
- FGL2: (cell type enhanced, 3970998.8 Intensity)
- FGR: (cell type enriched, 97141996.7 Intensity)
- FLI1: (cell type enhanced, 8178466.0 Intensity)
- FMNL1: (group enriched, 22539970.7 Intensity)
- FOXJ2: (group enriched, 16297.9 Intensity)
- FPR1: (cell type enriched, 13858060.3 Intensity)
- FPR2: (cell type enriched, 23136060.1 Intensity)
- FUT4: (cell type enhanced, 577612.8 Intensity)
- GABPB1: (group enriched, 7712303.0 Intensity)
- GADL1: (cell type enriched, 706010.1 Intensity)
- GALNT1: (group enriched, 20178154.8 Intensity)
- GATAD2A: (cell type enhanced, 9571980.3 Intensity)
- GBA2: (group enriched, 11844452.2 Intensity)
- GCA: (cell type enriched, 181266714.6 Intensity)
- GCNT1: (group enriched, 273580.4 Intensity)
- GDAP2: (cell type enhanced, 1605735.8 Intensity)
- GMEB1 (glucocorticoid modulatory element binding protein 1): (cell type enhanced, 2502964.4 Intensity)
- GMEB2: (cell type enhanced, 2099494.7 Intensity)
- GMFG: (group enriched, 36209180.9 Intensity)
- GMIP: (group enriched, 29267394.5 Intensity)
- GNA15: (group enriched, 523402.3 Intensity)
- GNG5: (cell type enhanced, 26743052.2 Intensity)
- GNPAT: (group enriched, 958044.5 Intensity)
- GP1BA: (cell type enriched, 2802325.4 Intensity)
- GPAT4: (group enriched, 6076538.8 Intensity)
- GPR84: (cell type enriched, 940789.1 Intensity)
- GPSM3: (group enriched, 1453099.0 Intensity)
- GPX7 (glutathione peroxidase 7): (cell type enhanced, 1897178.0 Intensity)
- GRK6 (G protein-coupled receptor kinase 6): (cell type enhanced, 11255835.4 Intensity)
- GRN: (group enriched, 2342543.4 Intensity)
- GTF3C5: (cell type enhanced, 6273511.8 Intensity)
- GTF3C6: (cell type enriched, 968641.7 Intensity)
- GYS1: (group enriched, 82339592.1 Intensity)
- H1-5: (cell type enhanced, 1013708877.9 Intensity)
- H2AX (H2A.X variant histone): (cell type enhanced, 729663437.4 Intensity)
- H6PD: (group enriched, 77626909.7 Intensity)
- HASPIN: (cell type enriched, 8395.4 Intensity)
- HAT1: (cell type enhanced, 2876247.3 Intensity)
- HAUS5 (HAUS augmin like complex subunit 5): (cell type enhanced, 4611620.1 Intensity)
- HAUS7: (cell type enhanced, 458981.1 Intensity)
- HBM: (cell type enriched, 55824128.3 Intensity)
- HBP1: (group enriched, 147970.9 Intensity)
- HCK: (group enriched, 27847856.6 Intensity)
- HELLS: (group enriched, 294426.8 Intensity)
- HEMGN: (cell type enriched, 3192379.2 Intensity)
- HERC3 (HECT and RLD domain containing E3 ubiquitin protein ligase 3): (group enriched, 474889.7 Intensity)
- HIRA: (cell type enhanced, 1670220.7 Intensity)
- HK3: (group enriched, 138293271.6 Intensity)
- HLA-B: (cell type enhanced, 99293437.9 Intensity)
- HLA-E: (group enriched, 5137492.3 Intensity)
- HLA-G: (cell type enriched, 23868637.3 Intensity)
- HLX: (cell type enriched, 1993877.8 Intensity)
- HM13: (group enriched, 27396956.7 Intensity)
- HMBS: (cell type enhanced, 26285909.3 Intensity)
- HMG20B: (group enriched, 619900.2 Intensity)
- HMGXB3: (cell type enriched, 77224.9 Intensity)
- HMGXB4: (cell type enhanced, 821129.8 Intensity)
- HSD17B11: (cell type enhanced, 16895354.0 Intensity)
- HYDIN: (cell type enhanced, 17889298.8 Intensity)
- ICAM3: (cell type enriched, 111171689.4 Intensity)
- IGFBP3: (cell type enhanced, 669225.8 Intensity)
- IGSF6: (group enriched, 4159535.4 Intensity)
- IKZF1 (IKAROS family zinc finger 1): (group enriched, 32502508.2 Intensity)
- IL17RA: (cell type enriched, 595236.3 Intensity)
- IL4R: (group enriched, 39242.0 Intensity)
- INHBA: (cell type enriched, 386614.9 Intensity)
- INO80: (cell type enhanced, 3021641.9 Intensity)
- INTS1: (cell type enhanced, 18811691.3 Intensity)
- INTS2: (cell type enhanced, 1106424.2 Intensity)
- INTS6: (cell type enhanced, 6340961.6 Intensity)
- INTS6L: (cell type enhanced, 180912.2 Intensity)
- IRAK3: (cell type enriched, 12721117.6 Intensity)
- IRF2BP2: (cell type enhanced, 6676086.9 Intensity)
- ISY1 (ISY1 spliceosome associated protein): (cell type enhanced, 2700046.4 Intensity)
- ITGA2B: (cell type enhanced, 12777613.1 Intensity)
- ITGA3: (group enriched, 89128834.9 Intensity)
- ITGA8 (integrin subunit alpha 8): (group enriched, 33900252.9 Intensity)
- ITGAL: (group enriched, 7488758.3 Intensity)
- ITGAM: (cell type enriched, 1290480351.4 Intensity)
- ITGAX: (cell type enhanced, 11636966.4 Intensity)
- ITGB2 (integrin subunit beta 2): (cell type enriched, 1148991490.9 Intensity)
- ITPRIP: (cell type enhanced, 4211778.8 Intensity)
- JAK2: (cell type enhanced, 984544.9 Intensity)
- JAML: (cell type enriched, 7294782.0 Intensity)
- KANK4: (cell type enhanced, 9520874.3 Intensity)
- KANSL2: (cell type enhanced, 564969.5 Intensity)
- KANSL3: (cell type enhanced, 10952581.2 Intensity)
- KAT2B: (cell type enhanced, 312470.5 Intensity)
- KBTBD7: (group enriched, 317687.0 Intensity)
- KDM6A: (cell type enhanced, 5825735.2 Intensity)
- KDM6B: (cell type enriched, 669615.1 Intensity)
- KHK: (group enriched, 108709147.9 Intensity)
- KIAA0232: (cell type enriched, 864628.7 Intensity)
- KIF21B: (group enriched, 2514747.6 Intensity)
- KIF4A: (cell type enhanced, 1946780.7 Intensity)
- KLF13 (KLF transcription factor 13): (cell type enhanced, 2678873.3 Intensity)
- KLHL6: (group enriched, 221538.7 Intensity)
- KMT2B: (cell type enhanced, 996237.0 Intensity)
- KRT35: (cell type enriched, 16899649.4 Intensity)
- KRT9 (keratin 9): (cell type enhanced, 29408805.2 Intensity)
- LAIR1: (cell type enhanced, 9056361.6 Intensity)
- LAMP2: (cell type enhanced, 43786822.5 Intensity)
- LAPTM5 (lysosomal protein transmembrane 5): (group enriched, 61519.4 Intensity)
- LBR: (cell type enhanced, 160491300.4 Intensity)
- LCN2: (cell type enriched, 854188602.9 Intensity)
- LCP1: (group enriched, 318979382.4 Intensity)
- LGALS12: (cell type enriched, 398652.5 Intensity)
- LIG1: (cell type enhanced, 5824043.1 Intensity)
- LILRA2: (cell type enriched, 358489.5 Intensity)
- LILRA5: (cell type enriched, 2292444.9 Intensity)
- LILRA6: (cell type enriched, 2987624.3 Intensity)
- LILRB2: (cell type enriched, 11278303.9 Intensity)
- LIN54: (cell type enhanced, 46431.7 Intensity)
- LITAF: (cell type enriched, 11265019.9 Intensity)
- LMNB1: (cell type enhanced, 829716019.6 Intensity)
- LPCAT2: (cell type enhanced, 1208014383.8 Intensity)
- LPGAT1: (group enriched, 16572734.8 Intensity)
- LRCH3: (cell type enhanced, 2255640.0 Intensity)
- LRIF1: (cell type enhanced, 65765.3 Intensity)
- LRMDA: (group enriched, 4576214.5 Intensity)
- LRP10: (group enriched, 14615.2 Intensity)
- LRRC25: (group enriched, 1612865.1 Intensity)
- LST1: (cell type enhanced, 3385625.5 Intensity)
